# NR2E3 (nuclear receptor subfamily 2 group E member 3)

Organism: Homo sapiens
Source: ChEA3 tissue library, fibroblast
Content: genes co-expressed with the factor in samples of this tissue

Co-expressed genes (300):
ZNF736P3Y, RP11-234P3.4, RP11-463C14.1, MAPRE1P1, ATP5MFP1, RP1-261D10.1, FOXR1, RP11-237P21.1, RP13-539F13.2, RP5-1053E7.2, MZT1P1, RP1-85D24.3, AC010525.5, BP-2171C21.6, AL049758.2, CTD-2282P23.1, AC144568.4, RP11-175B9.2, RP11-1060J15.3, SCAND3P1, SUMO2P18, IMMP1LP1, KNOP1P4, RPS7P3, VPS26BP1,
RP11-716A19.3, ELOCP19, NDUFS5P3, RARS2, GALM, MTMR2, TADA2A, CTA-246H3.8, RP11-759F5.1, TBC1D3G, RP11-51F16.8, CEP104, MRPL50P4, RAD18, AC133141.1, RP4-591B8.2, KRT18P54, SMIM18, POLG2, RP11-520P18.1, MTCO1P48, XXBAC-BPG111L9.8, TIMMDC1, GABRR1, PGAP4,
RP3-352A20.1, RP4-725G10.4, TBC1D3H, GUSBP6, ZNF29P, ALKBH2, IL23R, THAP12P7, RSPH1, OR4A49P, APOC1P1, NUTF2P4, CNOT7P2, TRPT1, RP11-710M11.1, OR4A14P, PHLDB2, SSR4, MUM1, RP11-462B18.1, AEBP2, RAB3D, RPL23AP93, ABI1, REC114,
ATP1B4, AL354822.1, RPS27P25, PHB1P5, DNAJB13, SULT6B1, LARP1BP1, GLTP, NRADDP, BMS1P2, CCDC197, LRRC39, DDAH1, CTD-2194F4.2, SPAG11B, RP11-114F3.2, PIP4K2A, TUBGCP5, CFAP263, RP11-467J12.2, TEX35, CSNK1A1, RP11-271C24.3, TBL1XR1, NRXN3,
TMEM169, PDE12, RP11-290L7.5, RP1-241P17.4, MAP10, FGF22, RP11-1084A12.1, CH17-219N22.1, RP11-51L5.7, PCNP, DSTNP2, AOX2P, HNRNPA1P61, RP11-693J15.3, RP3-354N19.3, RP4-535B20.2, SUMO2P5, HNRNPA1P29, KLRC1, TMEM150B, AC115283.1, ACER1, RRP8, CBY1, RALGAPA2,
ASB7, RPS15AP16, RPS15AP6, USP27X, PNPO, VPS13C, DUSP11, GPR32, RP11-327P2.7, RPS14P4, USP9YP14, DMBT1L1, AL355480.3, MIP, SFTPB, MARCHF6, NFKBID, TRPM6, CD300LG, IFNAR1, CTD-2302E22.1, HYAL4, AC073476.1, BTBD19, NSUN4,
NYAP2, TPRX1, LARP7P3, RPL34P6, ZSCAN30, TMF1P1, SKIC8, HPSE2, XKR5, RBMS3, OSBPL9, PDE6A, CRTAM, RPS4XP20, RPS11P5, CLEC3A, CRAMP1, DNAJC16, GOLGA3, KRTDAP, PSD2, CCDC191, KCNC2, USE1, RP11-124L9.1,
MDS2, TRAPPC2B, RPL23AP44, TMEM138, RP11-111F16.2, NOS2P3, C3orf62, RP4-775D17.1, ELL2, RP11-32B5.2, ZNF736P1Y, RP11-793H13.12, RP11-235E17.2, SEPTIN7P4, AL596220.1, WTAPP1, AP002962.1, DPYSL2, PRXL2C, SPACA4, COQ5, LAMB4, RP11-160N1.11, ARV1, UPK2,
SH2D6, AC004076.7, TAPBP, ARL10, ZNF433, C1orf198, PHYHD1, MRPS36P1, RP11-486O13.3, RP11-631M6.2, CHP1, RP11-366M4.2, MUTYH, FGF1, HSPB3, SLC13A5, NFU1P2, RPL21P50, JKAMP, KRT18P63, POTEH, AC008074.1, SLIRP-OT1, RP11-572P18.1, LSM12,
PDHB, FXR1, CASP3, CRYZL1, RP11-1O7.1, GOLGA6L7, ZC2HC1A, GGT6, TMEM209, TOR1AIP2, EIF4EBP3, RP11-629B11.4, CYP46A1, AC068533.7, AC009362.2, CEP95, TMEM105, HMGN1P15, CTB-49A3.1, BLVRB, HSFY3P, IAH1, STRC, UBE2Q2P2, MAGOH3P,
RP11-85G20.2, CYP20A1, CLEC18C, SLC30A2, SPDYE18, MIDEAS, AC092155.1, RP11-331F4.4, SLC34A2, AB019441.29, APH1B, ZFP36L2, ZNF662, RP5-967N21.7, MORF4L1, CLEC4C, RP11-157L3.11, RP11-383F6.1, PRR19, AC005281.1, BICC1, WDR97, TMIGD2, RNF212B, AC144530.1,
PROK1, MZB1, RP11-203I2.2, TTC1, RP11-299L17.1, NR1I3, RPL36AP10, GS1-124K5.12, RPL7AP31, RP11-46H11.2, ATP1A4, SPDYA, DDX27, PPP1R12A, NLRP11, RPL21P109, TASL, RP11-809N15.3, CTC-278L1.1, PRH1, GLRA1, PPCS, SUMO2P8, IFITM2, ARK2N
